# L-EFLORNITHINE

Organism: Homo sapiens
Source: Probes & Drugs

Targets (7):
- ODC1 (ornithine decarboxylase 1): biochemical pActivity 4.41
- LMNA (lamin A/C): biochemical pActivity 5.03
- PMP22 (peripheral myelin protein 22): biochemical pActivity 4.42
- SMN1 (survival of motor neuron 1, telomeric): biochemical pActivity 5.25
- MAPT (microtubule associated protein tau): biochemical pActivity 5.35
- BLM (BLM RecQ like helicase): biochemical pActivity 4.9
- KDM4E (lysine demethylase 4E): biochemical pActivity 4.9
